Organism: Mus musculus
Source: Alliance of Genome Resources disease annotations
Evidence codes: IEA electronic annotation

Associated genes (1):
- Icam1 (intercellular adhesion molecule 1): marker via orthology, IEA based on ICAM1 (Hsa)

Disease: Prinzmetal angina
A coronary artery vasospasm characterized by spasms of the coronary arteries that occur while at rest, generally late at night or early in the morning, resulting in severe chest pain with preserved exercise capacity.
Identifier: DOID:0111151
Synonyms: angina inversa; Prinzmetal's angina; Prinzmetal's variant angina; Prinzmetals angina; variant angina; variant angina pectoris
Parent terms: is a coronary artery vasospasm; is a intermediate coronary syndrome
